Organism: Homo sapiens
Source: Rat Genome Database disease ontology annotations
Evidence codes: IAGP association of genotype and phenotype

Genes annotated directly (1):
- TRIP11 (thyroid hormone receptor interactor 11): IAGP from ClinVar; IAGP from OMIM; IAGP from ClinVar PMID:25741868

Disease: Odontochondrodysplasia 1
Identifier: DOID:9003459
Synonyms: Goldblatt syndrome; ODCD1; spondylometaphyseal dysplasia with dentinogenesis imperfecta
Parent terms: is a Odontochondrodysplasia
